Relations of Homo sapiens TRIM56 in curated interaction databases, through Pathway Commons

TRIM56 interacts with AGMAT (IntAct/BioGRID) [PMID 27173435]; ALDH9A1 (BioGRID) [PMID 29395067]; ALG13 (BioGRID) [PMID 29395067]; ASCC1 (BioGRID) [PMID 29395067]; ASCC2 (BioGRID) [PMID 29395067]; ASCC3 (BioGRID) [PMID 29395067]; ATG16L1 (BioGRID) [PMID 30196744]; ATXN2 (BioGRID) [PMID 29395067]; BIRC2 (BioGRID) [PMID 36471347]; BMI1 (IntAct) [PMID 34316702]; BMP7 (BioGRID) [PMID 30663414]; BORCS6 (BioGRID) [PMID 34079125]; BRD4 (BioGRID) [PMID 33567268]; BRPF3 (BioGRID) [PMID 31753913]; CEP128 (IntAct/BioGRID) [PMID 26638075]; CGAS (BioGRID) [PMID 29426904]; CLUAP1 (BioGRID) [PMID 29615496]; CNBP (IntAct/BioGRID) [PMID 17353931, 28514442, 33961781]; CPEB4 (BioGRID) [PMID 29395067]; CUL3 (BioGRID) [PMID 35563538]; CYLD (BioGRID) [PMID 31067453]; DCAF4 (BioGRID) [PMID 37689310]; DGCR8 (BioGRID) [PMID 33961781]; DHX57 (BioGRID) [PMID 29395067]; DNAJA1 (BioGRID) [PMID 29395067].
TRIM56 interacts with DNAJA2 (BioGRID) [PMID 29395067]; DOP1B (BioGRID) [PMID 29395067]; DYRK1A (BioGRID) [PMID 31024071]; EIF4ENIF1 (BioGRID) [PMID 29395067]; EPS15 (BioGRID) [PMID 29395067]; ESR1 (IntAct/BioGRID) [PMID 31527615]; ESR2 (BioGRID) [PMID 29509190]; EXOC4 (BioGRID) [PMID 35831314]; FAF2 (BioGRID) [PMID 29899553]; FAM120A (BioGRID) [PMID 29395067]; FBXW7 (BioGRID) [PMID 33658012]; FGFBP1 (BioGRID) [PMID 33961781]; FKBP4 (BioGRID) [PMID 29395067]; FKBP5 (IntAct) [PMID 25036637]; FMR1 (BioGRID) [PMID 29395067]; FOXM1 (BioGRID) [PMID 35696011]; FUBP3 (BioGRID) [PMID 29395067]; FXR1 (BioGRID) [PMID 36209117]; FXR2 (BioGRID) [PMID 29395067]; G3BP1 (BioGRID) [PMID 26777405]; H1-4 (BioGRID) [PMID 33961781]; HNRNPH1 (BioGRID) [PMID 26760575]; HSP90AA1 (IntAct/BioGRID) [PMID 22939624, 25036637]; HSP90AB1 (IntAct) [PMID 22939624]; IFI16 (BioGRID) [PMID 25693804].
TRIM56 interacts with IGF2BP2 (BioGRID) [PMID 29395067]; IL17RB (BioGRID) [PMID 33658352]; ILF2 (BioGRID) [PMID 22939629]; ILF3 (BioGRID) [PMID 22939629]; ING4 (IntAct/BioGRID) [PMID 26496610]; ITCH (BioGRID) [PMID 35831314]; KHNYN (BioGRID) [PMID 29395067]; KIF14 (BioGRID) [PMID 31586073]; KIF23 (BioGRID) [PMID 31586073]; LSM14A (BioGRID) [PMID 29395067]; LSM2 (BioGRID) [PMID 22939629]; MAGEB2 (BioGRID) [PMID 33961781]; MALAT1 (BioGRID) [PMID 28973437]; MAP3K7 (BioGRID) [PMID 35952808]; MARF1 (BioGRID) [PMID 29395067]; MEX3B (BioGRID) [PMID 29395067]; MINDY4 (IntAct/BioGRID) [PMID 27173435]; MIR200C (BioGRID) [PMID 28431233]; MIR25 (BioGRID) [PMID 28431233]; MIR34B (BioGRID) [PMID 28431233]; MKRN2 (BioGRID) [PMID 29395067]; MOV10 (BioGRID) [PMID 22658674, 29395067]; MYH9 (IntAct/BioGRID) [PMID 26496610]; N4BP1 (BioGRID) [PMID 29395067]; NAA10 (BioGRID) [PMID 35831314].
TRIM56 interacts with NUDCD2 (BioGRID) [PMID 29395067]; NUDCD3 (BioGRID) [PMID 29395067]; OBSL1 (BioGRID) [PMID 31343991]; OTUD4 (BioGRID) [PMID 29395067]; PARP1 (BioGRID) [PMID 35013556]; PCBP1 (BioGRID) [PMID 28963376, 30281912]; PDLIM5 (BioGRID) [PMID 32737199]; PPM1G (BioGRID) [PMID 35271311]; PRKN (BioGRID) [PMID 35509820]; PRKRA (BioGRID) [PMID 33961781]; PRRC2A (BioGRID) [PMID 29395067]; PRRC2C (BioGRID) [PMID 29395067]; PTGES3 (IntAct) [PMID 25036637]; PUM1 (BioGRID) [PMID 29395067]; R3HDM1 (BioGRID) [PMID 29395067]; R3HDM2 (BioGRID) [PMID 29395067]; RAF1 (BioGRID) [PMID 36244648]; RIOK1 (BioGRID) [PMID 21081503]; RNF113A (BioGRID) [PMID 35819319]; RNF2 (BioGRID) [PMID 24457600]; RPL11 (BioGRID) [PMID 33961781]; RPL13 (BioGRID) [PMID 33961781]; RPL13A (BioGRID) [PMID 33961781]; RPL14 (BioGRID) [PMID 33961781]; RPL3 (BioGRID) [PMID 33961781].
TRIM56 interacts with RPL36 (BioGRID) [PMID 33961781]; RPL4 (BioGRID) [PMID 33961781]; RPL7A (BioGRID) [PMID 33961781]; RPLP0 (BioGRID) [PMID 33961781]; RYBP (IntAct) [PMID 34316702]; SAP18 (BioGRID) [PMID 30670829]; SNX2 (BioGRID) [PMID 35831314]; SOX2 (BioGRID) [PMID 34732716]; SPC24 (IntAct/BioGRID) [PMID 26496610]; SRSF6 (BioGRID) [PMID 33961781]; STING1 (BioGRID) [PMID 21074459, 35281267]; SUGT1 (IntAct/BioGRID) [PMID 25036637, 29395067]; TARS2 (BioGRID) [PMID 29395067]; TDRD3 (BioGRID) [PMID 29395067]; TICAM1 (IntAct/BioGRID) [PMID 22948160]; TOP3B (BioGRID) [PMID 29395067]; TRIM21 (BioGRID) [PMID 32460013]; TRIM25 (BioGRID) [PMID 29117863]; TRIM67 (BioGRID) [PMID 36215168]; TRIP4 (BioGRID) [PMID 29395067]; TTC4 (BioGRID) [PMID 29395067]; UBAP2L (BioGRID) [PMID 29395067]; UBE2H (IntAct/BioGRID) [PMID 19690564]; UPF1 (BioGRID) [PMID 29395067]; USP43 (IntAct/BioGRID) [PMID 26496610].
TRIM56 interacts with VIRMA (BioGRID) [PMID 29507755]; VPS33A (BioGRID) [PMID 29778605]; WEE2-AS1 (BioGRID) [PMID 36168628]; YTHDF2 (BioGRID) [PMID 29395067]; YTHDF3 (BioGRID) [PMID 29395067]; ZC3H7A (BioGRID) [PMID 29395067]; ZC3HAV1 (BioGRID) [PMID 29395067]; ZCCHC3 (BioGRID) [PMID 29395067]; ZFP36 (BioGRID) [PMID 29395067]; ZNF346 (BioGRID) [PMID 33961781]; ZRANB1 (BioGRID) [PMID 35944360].